abnormal induced cell death
Mus musculus (genes given as human orthologs), Harmonizome dataset MPO Gene-Phenotype Associations

anomaly in the response to an agent that induces cessation of function at the cellular level (Mammalian Phenotype Ontology, MP_0008942)

Link: http://www.informatics.jax.org/searches/Phat.cgi?id=MP:0008942
Set type: phenotype
Association: gene-phenotype associations from phenotyping studies of knockout mice
Measurement: association by various assays depending on phenotype

Genes (189):
MDM2, JUND, PPIF, GCLM, RASA1, CREBBP, EIF2AK2, APEX2, COPS6, AHSP, LIG4, EEF2, CRYBB2, TRAF1, CRADD, MCM8, MIR451A, SGO1, TRIM27, CUL9, ANTXR1, HIPK2, RCHY1, STAT6, PARP14,
XIAP, ATM, XRCC6, DUSP6, MAP3K5, SETD7, TYR, DDB2, ERCC2, BRCA2, IVNS1ABP, PMAIP1, CHEK2, RAD54L, ERCC1, JUN, SIRT7, RNF7, SESN2, MLKL, CCS, TP63, MTA1, SOD2, ATMIN,
HINT1, BBC3, SPP1, HMGN1, SLC1A3, SMC1A, IFT122, FAF1, FANCC, POLB, NIT1, MAPKAP1, BRCA1, CUL4A, GPX1, ATR, TRAF2, NBN, TP53BP1, REG1B, PERP, PTPN6, NFE2L2, TPT1, GLRX,
RIPK3, PRKN, CASP9, FEN1, NHEJ1, DAPK1, XRCC4, MTFR1, XPA, CHD2, ELAVL1, PAFAH2, AKT1, HELLS, PNP, PRKDC, CD44, HIF1A, CASP3, RIT1, XPC, SWAP70, ATF6B, CCNG1, RAD51,
MLH1, DAB2IP, ERCC3, RO60, CASP12, CDC25A, UIMC1, CTH, ATF6, SLX1A, HIPK1, MTF1, APPL1, FTH1, ITPRIP, APBB1, POLK, GPX7, RIF1, SHC1, BAD, NDRG1, XRCC5, RAD9B, ERO1A,
CLP1, AIFM1, RAD54B, MCPH1, PINK1, UCP2, PTGS1, RAF1, PARP2, XRCC2, ERCC6, APEX1, TRIP12, ING1, NOA1, SIRT1, CC2D1A, USP4, TNFRSF10A, MDM4, RNF168, WRN, SIRT6, MAP2K6, TP73,
STC2, EEF1A2, ERCC8, PRDX1, VASN, DCLRE1C, MC1R, RAD51D, TP53, MUS81, MIR144, SLX4, MXD3, SLC1A1, PRDX2, ZFP36, RNF8, USP47, CP, ANTXR2, TNFRSF1A, UNG, NINJ1, TIGAR, PAXIP1,
OMA1, RAD50, PER2, CYCS, H1-2, MRE11, FANCD2, MCM9, DPH1, RGN, MDC1, SMUG1, CDKN1A, MBD4
